Organism: Homo sapiens
Source: Enrichr library DisGeNET
Set type: genes associated with a disease
Resource: https://www.disgenet.org

Genes (46):
MCCC2, COG1, BAZ1B, SNORD116-1, GTF2I, FLII, COG4, TBL2, MAGEL2, DEAF1, MCCC1, KRAS, MKRN3-AS1, MAP2K2, FGFR1, RFC2, HERC2, SNORD115-1, BRAF, IQSEC2, POLA1, NDN, LIMK1, PTPN11, NPAP1,
UNC80, MAP2K1, SNHG14, ELN, GTF2IRD1, ERCC1, RAI1, CTNS, PWAR1, RECQL4, MKRN3, SNRPN, VPS13B, LTC4S, CLIP2, PWRN1, UBA1, RET, HRAS, CD96, DYRK1A

Set: Failure to thrive in infancy
